Organism: Mus musculus
Source: miEAA, GO Annotations indirect mature

microRNAs (5):
- mmu-miR-1927
- mmu-miR-290a-5p
- mmu-miR-292a-5p
- mmu-miR-3471
- mmu-miR-380-3p

microRNA set: isopentenyl diphosphate metabolic process (GO:0046490)
